Organism: Homo sapiens
Source: Harmonizome dataset HMDB Metabolites of Enzymes
Set type: metabolite
Association: protein-metabolite associations by manual literature curation
Measurement: association by literature curation

Genes (34):
CETP APOA4 CPT2 CEL DGAT1 LIPG APOA5 MTTP APOC3 LIPF LPL CPT1A APOE MOGAT3 LIPE LIPC CD36 PNLIPRP2 P4HB APOA1 PNPLA4 LIPA MOGAT1 CES1 PLB1
PNLIPRP1 CPT1B MGLL DGAT2 PNLIP MOGAT2 SLC27A1 APOB PNPLA3

Gene set: TG(18:3(6Z,9Z,12Z)/22:6(4Z,7Z,10Z,13Z,16Z,19Z)/22:5(4Z,7Z,10Z,13Z,16Z))
Link: http://www.hmdb.ca/metabolites/HMDB53243
